# Proparacaine Action Pathway

Organism: Rattus norvegicus
Source: PathWhiz, Enrichment Map gene sets
Note: members projected from human orthologs

Genes (27):
Grin2a Atp1a2 Atp1a3 Pomc Atp1a4 Fxyd2 Atp1b3 Oprm1 Scn10a Slc6a3 Kcnd2 Cacnb1 Atp1b1 Atp1a1 Grin1 Atp1b2 Cacna2d2 Htr1a Scn1b Slc6a4 Pcsk2 Chrna4 Chrnb2 Cacna1a Adra1a
Slc6a2 Drd1

Identifier: PW000409
